protein kinase binding
Candidozyma auris, Gene Ontology annotations

Binding to a protein kinase, any enzyme that catalyzes the transfer of a phosphate group, usually from ATP, to a protein substrate.

Identifier: GO:0019901
Parent terms: is a kinase binding
Aspect: molecular function
Evidence codes: IEA electronic annotation

Genes annotated directly: enables, IEA (13):
- B9J08_001631
- B9J08_000263
- B9J08_003390
- B9J08_001126
- CJI97_001480
- B9J08_002220
- CJI97_000036
- B9J08_000029
- B9J08_002614
- CJI97_003465
- CJI97_001679
- B9J08_002932
- CJI97_002668
